# DNA alkylation repair

Organism: Drosophila melanogaster
Source: Gene Ontology annotations
Aspect: biological process
Evidence codes: IDA direct assay

The repair of alkylation damage in DNA, e.g. the removal of a non-physiological alkyl group from a nucleobase. This is usually mediated by DNA alkyltransferases.

Genes annotated directly (1):
- agt (O-6-alkylguanine-DNA alkyltransferase): involved in, IDA PMID:10101186

Identifier: GO:0006307
Parent terms: is a DNA repair
